# negative regulation of beta-catenin-TCF complex assembly

Organism: Rattus norvegicus
Source: Gene Ontology annotations
Aspect: biological process
Evidence codes: IEA electronic annotation; ISO sequence orthology

Any process that stops, prevents or reduces the frequency, rate or extent of beta-catenin-TCF complex assembly.

Genes annotated directly (2):
- Dact1 (dishevelled-binding antagonist of beta-catenin 1): involved in, ISO
- Sox9 (SRY-box transcription factor 9): involved in, IEA; ISO

Identifier: GO:1904864
Synonyms: down regulation of beta-catenin-TCF complex assembly; down regulation of beta-catenin-TCF complex formation; down-regulation of beta-catenin-TCF complex assembly; down-regulation of beta-catenin-TCF complex formation; downregulation of beta-catenin-TCF complex assembly; downregulation of beta-catenin-TCF complex formation
Parent terms: is a negative regulation of protein-containing complex assembly; is a regulation of beta-catenin-TCF complex assembly
Regulates: negatively regulates beta-catenin-TCF complex assembly
